Organism: Homo sapiens
Source: Harmonizome dataset COMPARTMENTS Curated Protein Localization Evidence Scores
Set type: cellular component
Association: protein-cellular component associations by integrating evidence from manual literature curation
Measurement: association by literature curation

Genes (24):
KLHL12, RBX1, KLHL25, KLHL21, KLHL20, KLHL22, ENC1, TNFAIP1, GAN, SPOPL, KEAP1, CUL3, KLHL9, KLHL13, KCTD13, KLHL42, KLHL41, SPOP, KLHL7, KLHL3, KLHL8, KLHL2, KCTD10, GLMN

Set: cul3-ring ubiquitin ligase complex
A ubiquitin ligase complex in which a cullin from the Cul3 subfamily and a RING domain protein form the catalytic core; substrate specificity is conferred by a BTB-domain-containing protein. (Gene Ontology, GO_0031463)
